Organism: Mus musculus
Source: Alliance of Genome Resources curated wild-type expression (part 1 of 2)
Aspect: anatomical structure

Genes expressed here (820):
- 1810055G02Rik: (TS23, RNA in situ) PMID:21267068
- 2900026A02Rik: (TS23, RNA in situ) PMID:21267068
- 4833439L19Rik: (TS23, RNA in situ) PMID:21267068
- 4921524J17Rik: (TS23, RNA in situ) PMID:21267068
- 4930555G01Rik: (TS23, RNA in situ) PMID:21267068
- 4931406H21Rik: (TS23, RNA in situ) PMID:21267068
- A130010J15Rik: (TS23, RNA in situ) PMID:21267068
- Aatf: (TS23, RNA in situ) PMID:21267068
- Abhd17c: (TS23, RNA in situ) PMID:21267068
- Acaa1a: (TS23, RNA in situ) PMID:21267068
- Acaa1b: (TS23, RNA in situ) PMID:21267068
- Acaca: (TS23, RNA in situ) PMID:21267068
- Acan: (TS22, RT-PCR) PMID:32220631
- Acat2: (TS23, RNA in situ) PMID:21267068
- Acly: (TS23, RNA in situ) PMID:21267068
- Acot7: (TS23, RNA in situ) PMID:21267068
- Acp1: (TS23, RNA in situ) PMID:21267068
- Acsl1: (TS23, RNA in situ) PMID:21267068
- Acsl5: (TS23, RNA in situ) PMID:21267068
- Actl6a: (TS23, RNA in situ) PMID:21267068
- Acvr1b: (TS23, RNA in situ) PMID:21267068
- Acvr2b: (TS23, RNA in situ) PMID:21267068
- Adamts20: (TS23, RNA in situ) PMID:21267068
- Adamts9: (TS25, RNA in situ) PMID:15939373
- Adgra3: (TS23, RNA in situ) PMID:21267068
- Adgrg1: (TS23, RNA in situ) PMID:21267068
- Adi1: (TS23, RNA in situ) PMID:21267068
- Agap1: (TS23, RNA in situ) PMID:21267068
- Ago1: (TS23, RNA in situ) PMID:21267068
- Agpat5: (TS23, RNA in situ) PMID:21267068
- Agrn: (TS22, RT-PCR) PMID:32220631
- Ahcyl2: (TS23, RNA in situ) PMID:21267068
- Aimp2: (TS23, RNA in situ) PMID:21267068
- Ak4: (TS23, RNA in situ) PMID:21267068
- Akirin1: (TS23, RNA in situ) PMID:21267068
- Aldh1a3: (TS23, RNA in situ) PMID:21267068
- Aldoart2 (aldolase 1 A, retrogene 2): (TS23, RNA in situ) PMID:21267068
- Alox12e: (TS23, RNA in situ) PMID:21267068
- Alpl: (TS23, RNA in situ) PMID:21267068
- Alx1: (TS22, RT-PCR) PMID:23531410
- Ambn: (TS24, RNA in situ) PMID:20123092
- Amd1: (TS23, RNA in situ) PMID:21267068
- Amd2: (TS23, RNA in situ) PMID:21267068
- Amelx: (TS28, immunohistochemistry) PMID:23713787
- Ankrd6: (TS23, RNA in situ) PMID:21267068
- Ap1m2: (TS23, RNA in situ) PMID:21267068
- Apex1: (TS23, RNA in situ) PMID:21267068
- Arhgap11a (Rho GTPase activating protein 11A): (TS23, RNA in situ) PMID:21267068
- Arid1a: (TS23, RNA in situ) PMID:21267068
- Arl11: (TS23, RNA in situ) PMID:21267068
- Arl8b: (TS23, RNA in situ) PMID:21267068
- Arnt: (TS27, RNA in situ) PMID:12502753
- Arpc5l: (TS23, RNA in situ) PMID:21267068
- Arrb1 (arrestin, beta 1): (TS23, RNA in situ) PMID:21267068
- Arxes1: (TS23, RNA in situ) PMID:21267068
- Asf1a: (TS23, RNA in situ) PMID:21267068
- Asns: (TS23, RNA in situ) PMID:21267068
- Aspa: (TS23, RNA in situ) PMID:21267068
- Atl2: (TS23, RNA in situ) PMID:21267068
- Atosa: (TS23, RNA in situ) PMID:21267068
- B4galnt1: (TS23, RNA in situ) PMID:21267068
- Bambi: (TS23, RNA in situ) PMID:21267068
- Bcan: (TS22, RT-PCR) PMID:32220631
- Bcat1: (TS23, RNA in situ) PMID:21267068
- Bcl11a: (TS23, RNA in situ) PMID:21267068
- Bcl7a: (TS23, RNA in situ) PMID:21267068
- Bcor (BCL6 interacting corepressor): (TS23, RNA in situ) PMID:21267068
- Bdh1: (TS23, RNA in situ) PMID:21267068
- Bdp1: (TS23, RNA in situ) PMID:21267068
- Bgn: (TS22, RT-PCR) PMID:32220631
- Bmi1: (TS23, RNA in situ) PMID:21267068
- Bmp2: (TS21, RNA in situ) PMID:10704389
- Bmp5 (bone morphogenetic protein 5): (TS22, RT-PCR) PMID:23531410
- Bmp7: (TS24, RNA in situ) PMID:21402782
- Bora: (TS23, RNA in situ) PMID:21267068
- Brca1: (TS23, RNA in situ) PMID:21267068
- Brd2: (TS23, RNA in situ) PMID:21267068
- Btf3: (TS23, RNA in situ) PMID:21267068
- Bub1: (TS23, RNA in situ) PMID:21267068
- Bub1b (BUB1B, mitotic checkpoint serine/threonine kinase): (TS23, RNA in situ) PMID:21267068
- C1qbp: (TS23, RNA in situ) PMID:21267068
- C1qtnf1: (TS23, RNA in situ) PMID:21267068
- C9orf72: (TS23, RNA in situ) PMID:21267068
- Ca12: (TS23, RNA in situ) PMID:21267068
- Ca2 (carbonic anhydrase 2): (TS23, RNA in situ) PMID:21267068
- Cachd1: (TS23, RNA in situ) PMID:21267068
- Cadm1: (TS23, RNA in situ) PMID:21267068
- Capg: (TS23, RNA in situ) PMID:21267068
- Card10: (TS23, RNA in situ) PMID:21267068
- Casp6: (TS23, RNA in situ) PMID:21267068
- Casp7: (TS27, immunohistochemistry) PMID:23713787; (TS28, immunohistochemistry) PMID:23713787
- Casp8ap2: (TS23, RNA in situ) PMID:21267068
- Casz1: (TS23, RNA in situ) PMID:21267068
- Cblb (Cbl proto-oncogene b): (TS23, RNA in situ) PMID:21267068
- Cblc: (TS23, RNA in situ) PMID:21267068
- Cbx1: (TS23, RNA in situ) PMID:21267068
- Ccn2: (TS23, RNA in situ) PMID:21267068
- Ccz1: (TS23, RNA in situ) PMID:21267068
- Cd164: (TS23, RNA in situ) PMID:21267068
- Cd44: (TS22, RT-PCR) PMID:32220631
- Cd74: (TS22, RT-PCR) PMID:32220631
- Cdcp1: (TS23, RNA in situ) PMID:21267068
- Cdh2: (TS23, RNA in situ) PMID:21267068
- Cdk5rap1: (TS23, RNA in situ) PMID:21267068
- Cdkn1a: (TS26, RNA in situ) PMID:9651526
- Cenpo: (TS23, RNA in situ) PMID:21267068
- Cep170b: (TS23, RNA in situ) PMID:21267068
- Cep19: (TS23, RNA in situ) PMID:21267068
- Cep68: (TS23, RNA in situ) PMID:21267068
- Chaf1b: (TS23, RNA in situ) PMID:21267068
- Chrd: (TS25, RNA in situ) PMID:22302143
- Chst15: (TS23, RNA in situ) PMID:21267068
- Chst2: (TS23, RNA in situ) PMID:21267068
- Ciapin1: (TS23, RNA in situ) PMID:21267068
- Cinp: (TS23, RNA in situ) PMID:21267068
- Ckap5: (TS23, RNA in situ) PMID:21267068
- Clca2: (TS23, RNA in situ) PMID:21267068
- Cldn1: (TS23, RNA in situ) PMID:21267068
- Cldn10: (TS23, RNA in situ) PMID:21267068; (TS27, immunohistochemistry) PMID:33195274
- Cngb1: (TS23, RNA in situ) PMID:21267068
- Cnot8: (TS23, RNA in situ) PMID:21267068
- Cntn6: (TS23, RNA in situ) PMID:21267068
- Col13a1: (TS23, RNA in situ) PMID:21267068
- Col18a1: (TS22, RT-PCR) PMID:32220631; (TS23, RNA in situ) PMID:21267068
- Copb2: (TS23, RNA in situ) PMID:21267068
- Coxfa4: (TS23, RNA in situ) PMID:21267068
- Cpap: (TS23, RNA in situ) PMID:21267068
- Crabp2: (TS23, RNA in situ) PMID:21267068
- Crtac1: (TS23, RNA in situ) PMID:21267068
- Crym (crystallin, mu): (TS23, RNA in situ) PMID:21267068
- Cse1l: (TS23, RNA in situ) PMID:21267068
- Cspg4: (TS22, RT-PCR) PMID:32220631
- Csrp1: (TS23, RNA in situ) PMID:21267068
- Ctbp2: (TS23, RNA in situ) PMID:21267068
- Cth: (TS23, RNA in situ) PMID:21267068
- Ctse: (TS23, RNA in situ) PMID:21267068
- Cxadr: (TS23, RNA in situ) PMID:21267068
- Cxcr4: (TS23, RNA in situ) PMID:21267068
- Cxxc4: (TS23, RNA in situ) PMID:21267068
- Cycs: (TS23, RNA in situ) PMID:21267068
- Cyfip1: (TS23, RNA in situ) PMID:21267068
- Cyp1b1: (TS22, RT-PCR) PMID:23531410
- Cyp26c1: (TS22, RT-PCR) PMID:23531410
- Cyp3a11: (TS23, RNA in situ) PMID:21267068
- Cyp51: (TS23, RNA in situ) PMID:21267068
- D16Ertd472e: (TS23, RNA in situ) PMID:21267068
- D630045J12Rik: (TS23, RNA in situ) PMID:21267068
- Dact3: (TS28, RNA in situ) PMID:20170752
- Dazap2: (TS23, RNA in situ) PMID:21267068
- Dbr1: (TS23, RNA in situ) PMID:21267068
- Dcn: (TS22, RT-PCR) PMID:32220631
- Dctpp1: (TS23, RNA in situ) PMID:21267068
- Dcun1d5: (TS23, RNA in situ) PMID:21267068
- Ddhd1: (TS23, RNA in situ) PMID:21267068
- Dhcr24: (TS23, RNA in situ) PMID:21267068
- Dhx9 (DExH-box helicase 9): (TS23, RNA in situ) PMID:21267068
- Diaph3: (TS23, RNA in situ) PMID:21267068
- Dkk1: (TS23, RNA in situ) PMID:21267068; (TS25, RNA in situ) PMID:38274045; 2 more
- Dll1: (TS22, RT-PCR) PMID:23531410
- Dlx1 (distal-less homeobox 1): (TS23, RNA in situ) PMID:21267068; (TS24, RNA in situ) PMID:11180832
- Dlx2: (TS24, RNA in situ) PMID:1687503; (TS24, RNA in situ) PMID:11180832
- Dlx3: (TS22, RNA in situ) PMID:11180832; (TS23, RNA in situ) PMID:21267068
- Dlx4: (TS24, RNA in situ) PMID:11180832
- Dlx5: (TS24, RNA in situ) PMID:11180832
- Dmd: (TS23, RNA in situ) PMID:21267068
- Dpep1: (TS23, RNA in situ) PMID:21267068
- Dpy30: (TS23, RNA in situ) PMID:21267068
- Dpyd: (TS23, RNA in situ) PMID:21267068
- Drosha: (TS23, RNA in situ) PMID:21267068
- Dsc2 (desmocollin 2): (TS23, RNA in situ) PMID:21267068
- Dsg2: (TS23, RNA in situ) PMID:21267068
- Dsp: (TS23, RNA in situ) PMID:21267068
- Dst: (TS23, RNA in situ) PMID:21267068
- Dtx2: (TS23, RNA in situ) PMID:21267068
- Dtymk: (TS23, RNA in situ) PMID:21267068
- Dusp6: (TS23, RNA in situ) PMID:21267068; (TS21, RNA in situ) PMID:11960712
- Dusp9: (TS23, RNA in situ) PMID:21267068
- Edaradd: (TS23, RNA in situ) PMID:21267068
- Efnb1: (TS23, RNA in situ) PMID:21267068
- Efnb2: (TS23, RNA in situ) PMID:21267068
- Egr3: (TS23, RNA in situ) PMID:21267068
- Eif2s1: (TS23, RNA in situ) PMID:21267068
- Eif3i: (TS24, immunohistochemistry) PMID:22260994
- Elf1: (TS23, RNA in situ) PMID:21267068
- Eloc: (TS23, RNA in situ) PMID:21267068
- Emb: (TS23, RNA in situ) PMID:21267068
- Emc8: (TS23, RNA in situ) PMID:21267068
- Emp2: (TS23, RNA in situ) PMID:21267068
- En1: (TS23, RNA in situ) PMID:21267068
- Enpp1: (TS23, RNA in situ) PMID:21267068
- Enpp2: (TS23, RNA in situ) PMID:21267068
- Epb41l1: (TS23, RNA in situ) PMID:21267068
- Epb41l4a: (TS23, RNA in situ) PMID:21267068
- Epcam: (TS23, RNA in situ) PMID:21267068
- Epha2: (TS23, RNA in situ) PMID:21267068
- Epha3: (TS23, RNA in situ) PMID:21267068
- Epha7: (TS23, RNA in situ) PMID:21267068
- Ephb6: (TS23, RNA in situ) PMID:21267068
- Eppk1: (TS23, RNA in situ) PMID:21267068
- Epyc: (TS22, RT-PCR) PMID:32220631
- Erbb2: (TS23, RNA in situ) PMID:21267068
- Ermp1: (TS23, RNA in situ) PMID:21267068
- Erp44: (TS23, RNA in situ) PMID:21267068
- Esm1: (TS22, RT-PCR) PMID:32220631
- Esrp2: (TS23, RNA in situ) PMID:21267068
- Ets1: (TS22, RNA in situ) PMID:33460639; (TS24, RNA in situ) PMID:33460639
- Etv5: (TS23, RNA in situ) PMID:21267068
- Etv6: (TS23, RNA in situ) PMID:21267068
- Exo1: (TS23, RNA in situ) PMID:21267068
- Exosc7: (TS23, RNA in situ) PMID:21267068
- Ext1: (TS23, RNA in situ) PMID:21267068
- Ezr: (TS23, RNA in situ) PMID:21267068
- F11r: (TS23, RNA in situ) PMID:21267068
- Fabp3: (TS23, RNA in situ) PMID:21267068
- Fabp5: (TS23, RNA in situ) PMID:21267068
- Fads2b: (TS23, RNA in situ) PMID:21267068
- Fam110d: (TS23, RNA in situ) PMID:21267068
- Fam167a: (TS23, RNA in situ) PMID:21267068
- Fam180a: (TS23, RNA in situ) PMID:21267068
- Fam20b (FAM20B, glycosaminoglycan xylosylkinase): (TS22, RT-PCR) PMID:32220631
- Fam216a: (TS23, RNA in situ) PMID:21267068
- Fasn: (TS23, RNA in situ) PMID:21267068
- Fat2: (TS23, RNA in situ) PMID:21267068
- Fdft1: (TS23, RNA in situ) PMID:21267068
- Fdps: (TS23, RNA in situ) PMID:21267068
- Fermt1: (TS23, RNA in situ) PMID:21267068
- Fgd1: (TS23, RNA in situ) PMID:21267068
- Fgf1: (TS23, RNA in situ) PMID:21267068
- Fgf10: (TS24, RT-PCR) PMID:21402782; (TS27, RNA in situ) PMID:21402782
- Fgf12: (TS22, RT-PCR) PMID:23531410
- Fgf3: (TS24, RT-PCR) PMID:21402782; (TS27, RNA in situ) PMID:21402782
- Fgf9 (fibroblast growth factor 9): (TS27, RNA in situ) PMID:21402782; (TS24, RT-PCR) PMID:21402782
- Fgfrl1: (TS23, RNA in situ) PMID:21267068
- Fgg: (TS23, RNA in situ) PMID:21267068
- Firre: (TS23, RNA in situ) PMID:21267068
- Fiz1: (TS23, RNA in situ) PMID:21267068
- Fkbp11: (TS23, RNA in situ) PMID:21267068
- Fkbp14: (TS23, RNA in situ) PMID:21267068
- Fkbp1a: (TS23, RNA in situ) PMID:21267068
- Fkbp7: (TS23, RNA in situ) PMID:21267068
- Fkbp9: (TS23, RNA in situ) PMID:21267068
- Flnb: (TS23, RNA in situ) PMID:21267068
- Flrt3: (TS23, RNA in situ) PMID:21267068
- Foxf1: (TS23, RNA in situ) PMID:21267068
- Foxi3: (TS21, RNA in situ) PMID:18787161
- Foxn2: (TS23, RNA in situ) PMID:21267068
- Fras1: (TS23, RNA in situ) PMID:21267068
- Frem2: (TS23, RNA in situ) PMID:21267068
- Frmd5: (TS23, RNA in situ) PMID:21267068
- Fryl: (TS23, RNA in situ) PMID:21267068
- Frzb: (TS23, RNA in situ) PMID:21267068
- Fst (follistatin): (TS23, RNA in situ) PMID:21267068; (TS24, RNA in situ) PMID:20123092
- Fubp3: (TS23, RNA in situ) PMID:21267068
- Furin: (TS23, RNA in situ) PMID:21267068
- Fzd1: (TS23, RNA in situ) PMID:21267068
- Gad1: (TS23, RNA in situ) PMID:21267068
- Galnt1: (TS23, RNA in situ) PMID:21267068
- Gbp10: (TS23, RNA in situ) PMID:21267068
- Gbp6: (TS23, RNA in situ) PMID:21267068
- Gcat: (TS23, RNA in situ) PMID:21267068
- Gdpd1: (TS23, RNA in situ) PMID:21267068
- Gem: (TS23, RNA in situ) PMID:21267068
- Get1: (TS23, RNA in situ) PMID:21267068
- Get3: (TS23, RNA in situ) PMID:21267068
- Gjc1: (TS23, RNA in situ) PMID:21267068
- Gli1: (TS22, RNA in situ) PMID:9655803; (TS21, RNA in situ) PMID:9655803
- Gli2: (TS21, RNA in situ) PMID:9655803
- Gli3: (TS21, RNA in situ) PMID:9655803
- Gm16434: (TS23, RNA in situ) PMID:21267068
- Gm3099: (TS23, RNA in situ) PMID:21267068
- Gm5648: (TS23, RNA in situ) PMID:21267068
- Gm6676: (TS23, RNA in situ) PMID:21267068
- Gmnn: (TS23, RNA in situ) PMID:21267068
- Gnl3: (TS23, RNA in situ) PMID:21267068
- Gnrh1: (TS28, RT-PCR) PMID:15155575; (TS27, RT-PCR) PMID:15155575; 4 more
- Gnrhr: (TS27, RT-PCR) PMID:17948256; (TS28, RT-PCR) PMID:17948256; 1 more
- Gpc1: (TS23, RNA in situ) PMID:21267068; (TS22, RT-PCR) PMID:32220631
- Gpc2 (glypican 2 cerebroglycan): (TS22, RT-PCR) PMID:32220631
- Gpc3: (TS22, RT-PCR) PMID:32220631
- Gpc4: (TS22, RT-PCR) PMID:32220631
- Gpc5 (glypican 5): (TS22, RT-PCR) PMID:32220631
- Gpc6: (TS22, RT-PCR) PMID:32220631
- Gpx3: (TS23, RNA in situ) PMID:21267068
- Grb7: (TS23, RNA in situ) PMID:21267068
- Greb1: (TS23, RNA in situ) PMID:21267068
- Grem1: (TS25, RNA in situ) PMID:22302143
- Grhl2: (TS23, RNA in situ) PMID:21267068
- Grpel1: (TS23, RNA in situ) PMID:21267068
- Gtf2h2: (TS23, RNA in situ) PMID:21267068
- Gtf2h5: (TS23, RNA in situ) PMID:21267068
- Gtf2i: (TS27, RNA in situ) PMID:17823943
- Gtf2ird1: (TS27, RNA in situ) PMID:17823943
- Gtf2ird2: (TS27, RNA in situ) PMID:17823943
- Gtf3c2: (TS23, RNA in situ) PMID:21267068
- Gxylt2: (TS23, RNA in situ) PMID:21267068
- Hand2: (TS24, RT-PCR) PMID:12397375
- Hap1: (TS23, RNA in situ) PMID:21267068
- Has3: (TS23, RNA in situ) PMID:21267068
- Haus1: (TS23, RNA in situ) PMID:21267068
- Hdac4: (TS23, RNA in situ) PMID:21267068
- Hdgf: (TS23, RNA in situ) PMID:21267068
- Hes1 (hes family bHLH transcription factor 1): (TS23, RNA in situ) PMID:21267068
- Hip1r (huntingtin interacting protein 1 related): (TS23, RNA in situ) PMID:21267068
- Hmga1: (TS23, RNA in situ) PMID:21267068
- Hmga1b: (TS23, RNA in situ) PMID:21267068
- Hmgb2: (TS23, RNA in situ) PMID:21267068
- Hmox2: (TS23, RNA in situ) PMID:21267068
- Hook2: (TS23, RNA in situ) PMID:21267068
- Hprt1: (TS23, RNA in situ) PMID:21267068
- Hras: (TS23, RNA in situ) PMID:21267068
- Hs3st2: (TS23, RNA in situ) PMID:21267068
- Hs6st1: (TS23, RNA in situ) PMID:21267068
- Hsp90aa1: (TS23, RNA in situ) PMID:21267068
- Hspa2: (TS23, RNA in situ) PMID:21267068
- Hspg2 (perlecan (heparan sulfate proteoglycan 2)): (TS22, RT-PCR) PMID:32220631
- Htra1: (TS23, RNA in situ) PMID:21267068
- Iars1: (TS23, RNA in situ) PMID:21267068
- Ide: (TS23, RNA in situ) PMID:21267068
- Idi1: (TS23, RNA in situ) PMID:21267068
- Ier2: (TS23, RNA in situ) PMID:21267068
- Ier5l: (TS23, RNA in situ) PMID:21267068
- Ifitm7 (interferon induced transmembrane protein 7): (TS23, RNA in situ) PMID:21267068
- Ifngr1: (TS23, RNA in situ) PMID:21267068
- Ifrd1: (TS23, RNA in situ) PMID:21267068
- Igsf9: (TS23, RNA in situ) PMID:21267068
- Ihh: (TS22, RT-PCR) PMID:23531410
- Il11ra2: (TS23, RNA in situ) PMID:7813775
- Il12rb2: (TS23, RNA in situ) PMID:21267068
- Il16: (TS23, RNA in situ) PMID:21267068
- Il17rd: (TS23, RNA in situ) PMID:21267068
- Ilf2 (interleukin enhancer binding factor 2): (TS23, RNA in situ) PMID:21267068
- Inhba (inhibin beta-A): (TS23, RNA in situ) PMID:21267068; (TS24, RNA in situ) PMID:21402782
- Inip (INTS3 and NABP interacting protein): (TS23, RNA in situ) PMID:21267068
- Insig1: (TS23, RNA in situ) PMID:21267068
- Ints15: (TS23, RNA in situ) PMID:21267068
- Iqgap2: (TS23, RNA in situ) PMID:21267068
- Irf6: (TS23, RNA in situ) PMID:21267068
- Irs2: (TS23, RNA in situ) PMID:21267068
- Irx1: (TS23, RNA in situ) PMID:21267068; (TS27, knock-in reporter) PMID:28746823; 2 more
- Irx2: (TS23, RNA in situ) PMID:21267068
- Isg20l2: (TS23, RNA in situ) PMID:21267068
- Ist1: (TS23, RNA in situ) PMID:21267068
- Itga3: (TS23, RNA in situ) PMID:21267068
- Itga6: (TS23, RNA in situ) PMID:21267068
- Itgae: (TS23, RNA in situ) PMID:21267068
- Itgav: (TS23, RNA in situ) PMID:21267068
- Itgb4: (TS23, RNA in situ) PMID:21267068
- Ivns1abp: (TS23, RNA in situ) PMID:21267068
- Jag2: (TS23, RNA in situ) PMID:21267068
- Jak1: (TS23, RNA in situ) PMID:21267068
- Jmjd6: (TS23, RNA in situ) PMID:21267068
- Jun: (TS21, RNA in situ) PMID:39320016
- Jup: (TS23, RNA in situ) PMID:21267068
- Kank1: (TS23, RNA in situ) PMID:21267068
- Kat2a: (TS23, RNA in situ) PMID:21267068
- Kcnj14: (TS23, RNA in situ) PMID:21267068
- Kcnmb4: (TS23, RNA in situ) PMID:21267068
- Kctd1: (TS23, RNA in situ) PMID:21267068
- Kdf1: (TS23, RNA in situ) PMID:21267068
- Kif13a: (TS23, RNA in situ) PMID:21267068
- Kif23: (TS23, RNA in situ) PMID:21267068
- Kif2c: (TS23, RNA in situ) PMID:21267068
- Kif4 (kinesin family member 4): (TS23, RNA in situ) PMID:21267068
- Klf2 (Kruppel-like transcription factor 2 (lung)): (TS23, RNA in situ) PMID:21267068
- Klk10: (TS23, RNA in situ) PMID:21267068
- Kremen2: (TS23, RNA in situ) PMID:21267068
- Krt10: (TS23, RNA in situ) PMID:21267068
- Krt13: (TS23, RNA in situ) PMID:21267068
- Krt14: (TS23, RNA in situ) PMID:21267068
- Krt15: (TS23, RNA in situ) PMID:21267068
- Krt16: (TS23, RNA in situ) PMID:21267068
- Krt18: (TS23, RNA in situ) PMID:21267068
- Krt19: (TS23, RNA in situ) PMID:21267068
- Krt4: (TS23, RNA in situ) PMID:21267068
- Krt5: (TS23, RNA in situ) PMID:21267068
- Krt6a: (TS23, RNA in situ) PMID:21267068
- Krt7: (TS23, RNA in situ) PMID:21267068
- Krt75: (TS23, RNA in situ) PMID:21267068
- Kyat1: (TS23, RNA in situ) PMID:21267068
- Lad1: (TS23, RNA in situ) PMID:21267068
- Lama3: (TS23, RNA in situ) PMID:21267068
- Lama5: (TS23, RNA in situ) PMID:21267068
- Lamb1: (TS23, RNA in situ) PMID:21267068
- Lamc2 (laminin, gamma 2): (TS23, RNA in situ) PMID:21267068
- Lamp5: (TS23, RNA in situ) PMID:21267068
- Laptm4b: (TS23, RNA in situ) PMID:21267068
- Large2 (LARGE xylosyl- and glucuronyltransferase 2): (TS23, RNA in situ) PMID:21267068
- Ldlr: (TS23, RNA in situ) PMID:21267068
- Lef1: (TS24, RNA in situ) PMID:21402782
- Limk2: (TS23, RNA in situ) PMID:21267068
- Lims1: (TS23, RNA in situ) PMID:21267068
- Lipg: (TS23, RNA in situ) PMID:21267068
- Litaf: (TS23, RNA in situ) PMID:21267068
- Lmnb1: (TS23, RNA in situ) PMID:21267068
- Loxl3: (TS23, RNA in situ) PMID:21267068
- Lpar2: (TS23, RNA in situ) PMID:21267068
- Lpin1 (lipin 1): (TS23, RNA in situ) PMID:21267068
- Lrp11: (TS23, RNA in situ) PMID:21267068
- Lrp4: (TS23, RNA in situ) PMID:21267068
- Lrrc15: (TS23, RNA in situ) PMID:21267068
- Lrrc8d: (TS23, RNA in situ) PMID:21267068
- Lrrk2: (TS22, RNA in situ) PMID:23675505
- Lsp1: (TS23, RNA in situ) PMID:21267068
- Lsr: (TS23, RNA in situ) PMID:21267068
- Lss: (TS23, RNA in situ) PMID:21267068
- Ltbp3: (TS26, RNA in situ) PMID:25669657; (TS22, RNA in situ) PMID:25669657
- Luzp1 (leucine zipper protein 1): (TS23, RNA in situ) PMID:21267068
- Ly6d: (TS23, RNA in situ) PMID:21267068
- Lyar: (TS23, RNA in situ) PMID:21267068
- Lypd1: (TS23, RNA in situ) PMID:21267068
- Maf: (TS23, RNA in situ) PMID:21267068
- Mafg: (TS23, RNA in situ) PMID:21267068
- Mak16 (MAK16 homolog): (TS23, RNA in situ) PMID:21267068
- Map3k1: (TS23, RNA in situ) PMID:21267068
- Mapk13: (TS23, RNA in situ) PMID:21267068
- Mapkapk3: (TS23, RNA in situ) PMID:21267068
- Mcm8: (TS23, RNA in situ) PMID:21267068
- Mdm2: (TS26, RNA in situ) PMID:9651526
- Me3: (TS23, RNA in situ) PMID:21267068
- Med14: (TS23, RNA in situ) PMID:21267068
- Med25: (TS23, RNA in situ) PMID:21267068
- Mef2c: (TS23, RNA in situ) PMID:21267068
- Meis1: (TS23, RNA in situ) PMID:21267068
- Melk: (TS23, RNA in situ) PMID:21267068
- Mfsd2a: (TS23, RNA in situ) PMID:21267068
- Mgst3: (TS23, RNA in situ) PMID:21267068
- Mllt3: (TS23, RNA in situ) PMID:21267068
- Mmd: (TS23, RNA in situ) PMID:21267068

Structure: lower jaw incisor
Identifier: EMAPA:17918
Parent terms: is a incisor; part of lower jaw tooth
Child terms with annotated genes: lower jaw incisor epithelium (87); lower jaw incisor mesenchyme (85); lower jaw incisor dental follicle (15)
